mitotic intra-S DNA damage checkpoint signaling
Sus scrofa, Gene Ontology annotations

A mitotic cell cycle checkpoint that slows DNA synthesis in response to DNA damage by the prevention of new origin firing and the stabilization of slow replication fork progression.

Identifier: GO:0031573
Synonyms: intra-S DNA damage checkpoint; mitotic intra-S DNA damage checkpoint; signal transduction involved in intra-S DNA damage checkpoint
Parent terms: is a mitotic DNA damage checkpoint signaling
Aspect: biological process
Evidence codes: IBA biological aspect of ancestor; IEA electronic annotation

Genes annotated directly (1):
- NEK11 (NIMA related kinase 11): involved in, IBA; IEA

Genes annotated directly: involved in, IBA (8):
- EME1 (essential meiotic structure-specific endonuclease 1)
- EME2 (essential meiotic structure-specific endonuclease subunit 2)
- FANCD2 (FA complementation group D2)
- HUS1 (HUS1 checkpoint clamp component)
- MRE11 (MRE11 homolog, double strand break repair nuclease)
- MUS81 (MUS81 structure-specific endonuclease subunit)
- RAD9A (RAD9 checkpoint clamp component A)
- RAD9B (RAD9 checkpoint clamp component B)

Genes annotated directly: involved in, IEA (4):
TIMELESS, TIPIN, ATF2, CHEK2
